Organism: Homo sapiens
Source: ChEA3 tissue library, skin
Content: genes co-expressed with the factor in samples of this tissue

Co-expressed genes (300):
MFSD12, TNFRSF14, CABLES1, MMP17, CLCN7, TBC1D16, TMCC2, KCNAB2, ST3GAL4, FAM53B, TPCN2, SOX10, TEKTIP1, OCA2, SFTPC, GPAT4, MLPH, CYGB, MSC, GMPR, WDR81, AMDHD2, TRIM63, CYB561A3, MICAL1,
TTYH2, DIPK1C, MLANA, GPR143, SLC1A4, ITPKB, CAPN3, SLC5A10, LGI3, LZTS1, TYRP1, PPP1R37, IL17D, CCDC154, MAP3K11, MCF2L, ABR, CITED1, CYP27A1, TBC1D7, RENBP, HSF4, P2RX7, CFAP61, HRH2,
SCARB1, SLC12A7, RAB32, CORO7, QPRT, C19orf12, CRACD, CRYL1, CDK2, PIR, FOXD3, KIAA0930, ATP10A, VAT1, C10orf90, CTSF, TTYH3, GJA3, IRF4, SLC6A8, DPP7, PEPD, SLC18B1, MRPL44, RAB27A,
UAP1L1, FBXW5, RPS6KA2, LGALS3, BAHCC1, SSTR4, LGALS3BP, SNX8, ABCB5, SLC23A2, TUBB4A, TRPV2, RPP25, RP11-240G22.1, MYO9B, PLP1, HPCAL1, TYR, MBP, TBX2, RP11-28B23.1, ITPK1, HACL2, SLC37A1, LLPAC-136A2.1,
NPM2, NSG1, NHLRC4, WHRN, MGAT5B, BMF, PAX3, PARP10, CCN3, GLMP, ACADS, SLC4A2, SEMA4C, ABCD1, PLOD3, MTMR9LP, IQCE, APOLD1, STXBP1, CTSD, TAMALIN, ACCSL, TRAK2, TRPM1, TMEM140,
NAGLU, SGK1, KIT, SLC6A17, TRIB2, ZFYVE27, TSPAN10, PHACTR1, MIMS2, AP5B1, HOXD1, PIK3CD, PNMA6A, RASSF3, DIRAS1, TMEM215, USF2, TSC22D4, AKT1, SLC16A6, BCL2A1, RAP1GAP, FLYWCH1, GYPC, MC1R,
GIPC3, PLEKHM2, PRUNE2, OR7C1, QPCT, TDRD7, SORT1, HPS4, CCL3, VSTM2B, CBX3P7, NRTN, RUNX3, PLXNC1, RTN4RL1, PRXL2B, MAD1L1, FBLL1, RNPEPL1, PMEL, DNAJA4, ATP1A1, CENPB, SNCA, RGS12,
EPHX1, SEPTIN9, USP35, ANKRD9, RTN2, AGPAT2, RRAGD, SLC45A2, CYP2U1, PTCRA, PEBP1, PRDM7, LRRC39, GNG7, GREB1, C1orf216, ASAH1, PLXNB1, PPP1R12C, PTPRM, BACE2, LRRC45, RABL6, MLEC, BEST1,
C8G, MYO5A, PCDHGC3, GIT1, NINJ1, RAB38, AP5Z1, PSD2, SERPINF1, HERC2, PNMA6B, MYO10, SLC7A8, MITF, BHLHE41, RP11-403P17.5, FAM167B, ACP5, CEMP1, FAM222A, RETSAT, ARPC1B, FNDC10, CC2D1B, RASGEF1C,
GPR137B, TDRD3, DIP2C, H1-9P, HEXA, DSTYK, BAIAP2L2, CORO1B, AL513122.1, NAPA, KCNIP3, PDXDC1, HPS1, ZFAT, ATP6V0A1, HAGHL, VPS18, FCRLA, RP11-160N1.8, PLXNA1, IGSF8, ASB2, CEP131, FOXO4, ALX1,
TEX101, CDK5R1, DBNDD1, CYSLTR2, TANGO2, NCS1, ACSS1, FARP2, SGSM3, TPRN, CROCC, PTTG1IP, ATG4B, SLC24A5, TOM1, RP13-726E6.2, NAV2, PIGQ, GYG2, DGKQ, LHB, FERMT3, GYS1, OSTM1, GHDC,
HS1BP3, LZTS2, PLA2G6, C2orf72, PARVB, ARHGEF11, HES6, MXD4, DRC4, AIFM3, A2M, PGAP6, APBB1, PSAP, CICP16, PLXNB3, MTCO1P55, CERS1, CA14, STARD3, SLC71A2, DUSP4, IP6K1, WDFY1, TECPR2

Transcription factor: HMG20B (high mobility group 20B)
